Organism: Mus musculus
Source: Mouse Genome Informatics, Mammalian Phenotype annotations of single-gene genotypes

Genes whose perturbation gives this phenotype (7):
- Cdkn2c (cyclin dependent kinase inhibitor 2C): Cdkn2c<tm1Bbd>/Cdkn2c<tm1Bbd> PMID:10880462
- Dkc1 (dyskeratosis congenita 1, dyskerin): Dkc1<tm1Ppp>/Y PMID:12522253
- Nf2 (neurofibromin 2): Nf2<tm1Gth>/Nf2<+> PMID:10887156
- Rgsc1050: Rgsc1050/Rgsc1050<+>
- Sptbn1 (spectrin beta, non-erythrocytic 1): Sptbn1<tm1Mish>/Sptbn1<+> PMID:20739274
- Tsc1 (TSC complex subunit 1): Tsc1<tm1Chdl>/Tsc1<+> PMID:15888477; Tsc1<tm1.1Djk>/Tsc1<+> PMID:11875047; Tsc1<tm1Hin>/Tsc1<+> PMID:11438694
- Tsc2 (TSC complex subunit 2): Tsc2<tm1Djk>/Tsc2<+> PMID:10491404; Tsc2<tm1Tno>/Tsc2<+> PMID:10096549

Phenotype: increased renal carcinoma incidence
greater than the expected number of malignant neoplasms arising from kidney epithelial tissue, occurring in a specific population in a given time period
Identifier: MP:0010384
Synonyms: increased kidney carcinoma incidence
Parent terms: is a increased carcinoma incidence; is a increased kidney tumor incidence
